Organism: Candida albicans SC5314
Source: Candida Genome Database phenotype annotations

Genes whose perturbation gives this phenotype (1):
- GSC1 (1,3-beta-glucan synthase): unspecified, heterozygous diploid, classical genetics, CAI4R1 is heterozygous for an unspecified mutant allele PMID:8757860

Phenotype: resistance to chemicals: increased (aculeacin A)
Parent terms: is a resistance to chemicals: increased
